# transient bullous dermolysis of the newborn

Organism: Danio rerio
Source: Alliance of Genome Resources disease annotations
Evidence codes: IEA electronic annotation

An epidermolysis bullosa dystrophica characterized by generalized blistering at birth that usually regresses by 6 to 24 months of age that has material basis in heterozygous, compound heterozygous or homozygous mutation in COL7A1 on chromosome 3p21.31.

Associated genes (1):
- col7a1 (collagen, type VII, alpha 1): implicated via orthology, IEA based on COL7A1 (Hsa)

Identifier: DOID:0111345
Synonyms: DEB-BDN; DEB, bullous dermolysis of the newborn; dystrophic epidermolysis bullosa, dominant neonatal; dystrophic epidermolysis bullosa, neonatal; epidermolysis bullosa dystrophica, dominant neonatal form; epidermolysis bullosa dystrophica, neonatal form
Parent terms: is a autosomal recessive disease; is a epidermolysis bullosa dystrophica
